# n glycan degradation

Organism: Homo sapiens
Source: Harmonizome dataset KEGG Pathways
Set type: pathway
Association: protein-pathway associations from curated pathways
Measurement: association by literature curation

Genes (15):
- AGA (aspartylglucosaminidase)
- FUCA1 (alpha-L-fucosidase 1)
- FUCA2 (alpha-L-fucosidase 2)
- GLB1 (galactosidase beta 1)
- HEXA (hexosaminidase subunit alpha)
- HEXB (hexosaminidase subunit beta)
- LCT (lactase)
- MAN2B1 (mannosidase alpha class 2B member 1)
- MAN2B2 (mannosidase alpha class 2B member 2)
- MAN2C1 (mannosidase alpha class 2C member 1)
- MANBA (mannosidase beta)
- NEU1 (neuraminidase 1)
- NEU2 (neuraminidase 2)
- NEU3 (neuraminidase 3)
- NEU4 (neuraminidase 4)
